Organism: Homo sapiens
Source: Enrichr library Rare Diseases AutoRIF Gene Lists
Set type: genes associated with a disease
Resource: https://amp.pharm.mssm.edu/geneshot/

Genes (9):
- ABR (ABR activator of RhoGEF and GTPase)
- AGA (aspartylglucosaminidase)
- CAD (carbamoyl-phosphate synthetase 2, aspartate transcarbamylase, and dihydroorotase)
- CEL (carboxyl ester lipase)
- PHGDH (phosphoglycerate dehydrogenase)
- PSAT1 (phosphoserine aminotransferase 1)
- PSPH (phosphoserine phosphatase)
- SACS (sacsin molecular chaperone)
- SLC1A4 (solute carrier family 1 member 4)

Set: Neu Laxova syndrome
